Organism: Homo sapiens
Source: miEAA, TransmiR Transcription factors precursor

microRNAs (1):
- hsa-mir-206

microRNA set: MYF5
